skin
Sus scrofa, TISSUES (Jensen lab), knowledge channel; confidence from 1 to 5

The integument of an animal (as a fur-bearing mammal or a bird) separated from the body usually with its hair or feathers.

Identifier: BTO:0001253
Parent terms: is a integument
Aspect: BrendaTissueOBO

Genes annotated directly: confidence 4, UniProtKB-RC (8):
BGN, DCT, DPT, DSG1, FMOD, LOX, STAT3, TIMP1
